Macrophage, Visceral adipose tissue
Homo sapiens, CellMarker 2.0

Cell Ontology: CL:0000235
Papers: The relationship of visfatin/pre-B-cell colony-enhancing factor/nicotinamide phosphoribosyltransferase in adipose tissue with inflammation, insulin resistance, and plasma lipids. Metabolism: clinical and experimental 2009 (PMID 19765775)
Tissue: Visceral adipose tissue
Condition: normal

Marker genes (1):
- CD68 (CD68 molecule): experiment (PMID 19765775)
